# nuclear matrix organization (GO:0043578)

Organism: Homo sapiens
Source: miEAA, GO Annotations indirect mature

microRNAs (39):
- hsa-miR-1180-3p
- hsa-miR-1285-3p
- hsa-miR-205-3p
- hsa-miR-218-5p
- hsa-miR-224-5p
- hsa-miR-30a-3p
- hsa-miR-30d-3p
- hsa-miR-30e-3p
- hsa-miR-3187-5p
- hsa-miR-33a-3p
- hsa-miR-3663-3p
- hsa-miR-369-3p
- hsa-miR-370-5p
- hsa-miR-374a-5p
- hsa-miR-374b-5p
- hsa-miR-375-3p
- hsa-miR-378a-5p
- hsa-miR-378g
- hsa-miR-4307
- hsa-miR-4314
- hsa-miR-4328
- hsa-miR-4486
- hsa-miR-4760-3p
- hsa-miR-5189-5p
- hsa-miR-548c-3p
- hsa-miR-5692b
- hsa-miR-5692c
- hsa-miR-5696
- hsa-miR-579-3p
- hsa-miR-612
- hsa-miR-615-3p
- hsa-miR-6500-3p
- hsa-miR-664a-3p
- hsa-miR-664b-3p
- hsa-miR-668-3p
- hsa-miR-6721-5p
- hsa-miR-6860
- hsa-miR-8081
- hsa-miR-944
